TFDP3 (transcription factor Dp family member 3)
Homo sapiens, ChEA3 tissue library, liver

Content: genes co-expressed with the factor in samples of this tissue

Co-expressed genes (300):
NDST4 CSMD1 ZDHHC20P4 BCRP9 NAA11 RP11-30H9.1 CYP4F32P RP11-548K12.6 EZHIP RP11-810K23.10 CYP4B1 AC103563.3 CYB561A3 SPANXB1 FAM27D1 AC103563.2 EDN2 ADAMTS7P1 SLC47A2 TOB2 PCDHB17P PCDHB8 BRINP3 RP11-813B8.2 ABCD2
PPL NXF2B GAGE12C GAGE12D RTN1 NXF2 TEX11 RDH5 PCDHB6 MTCL1P1 RP11-12A20.6 PNPLA2 G6PD MED15P8 RP11-58O3.1 GGT5 HTR2C CTD-2228K2.1 FADS3 TRIML1 SNX18P14 SIAH1P1 NF1P4 RP11-106M3.5 AC073464.11
RP11-71B7.1 RP11-432I13.5 RP11-805L22.1 SPANXC RP11-560A7.1 SAGE1 CNTN5 PCDHA6 OR7E39P LUZP4 ROS1 EXTL1 SPANXA1 SPANXA2 BDH2P1 RP11-281B1.2 RP11-407P15.2 MAOA CTD-2134P3.2 HECW1 PLCL1 AKR1B10 RP11-644F5.10 SEMA3E PCDHB11
GPC1 PCDHGA3 TMEM38A DUX4L35 SUPT20HL2 MYO5BP3 TGIF2LX AC012078.2 AL589743.1 NF1P8 FTH1P14 AP000859.4 RP11-548K12.3 NF1P7 MS4A13 ADAD1 RP11-419C19.1 SNX18P25 RP11-555K2.2 LHX8 CNTNAP4 CHRM3 VSTM2L MTNR1B ADCY8
RPA2P3 NYX SCPEP1 SRXN1 RP11-1109M24.13 ABLIM2 CD70 ATP1A2 LPIN1 SGCZ MTCYBP9 RP11-505K1.1 TACR1 CYP4F22 MTCO1P48 CYB5R3 FITM2 RP11-758B24.1 PRR25 PIM3 LPL RP11-432I13.6 DUX4L34 RP11-313I2.5 SNX18P10
FAR2P4 ITGA7 SLC41A1 PCDHB4 ASB13 AC130360.7 SOHLH2 TKTL2 TMT1B ALDH3A1 SNX18P8 SORT1 EID3 PMPCAP1 TTC7A RP11-12N13.1 GGT7 ACO2 SCNN1A RP11-443P15.2 EFL1P2 CH17-53B9.2 CHST1 CDH9 EPDR1
TXNRD3 OR5H6 CTD-2012B7.1 ADAM20P3 NAP1L6P PCDHB7 NXPH4 NUMBL AC130360.8 STAC2 MAGEA3 OGDH MLLT1 DCAF4L2 NUDT16 RP11-810K23.9 NAP1L2 PAFAH2 OR10D3 AC010980.2 OR9P1P NWD1 DUX4L9 TDRD5 HDGFL1
CTC-534B23.1 BRINP1 PCDHB10 SPANXN1 FBXO44 GPR158 CRYGGP CH17-472G23.1 KLF2P1 RP11-323K10.1 RP11-90P16.1 NRBF2P2 ALS2CL EPHB6 RP11-393K19.1 TSKU PDE4DIP AC009065.1 KCNB1 KANK2 RP11-698E18.1 FASN AC073869.2 SSX5 PCDHB13
RP11-440L16.1 ZNF679 ITGA10 PPP4R3C XAGE5 FAR2P3 RP1-169I5.4 CTD-2269E23.3 APC2 PCDHB9 RFPL4AL1 CYP2G2P SPMIP9 LRRC14 EPHA5 RP11-618I10.2 CCDC78 MAGEC1 RP11-32B5.1 OR4N4 SYNDIG1L NFE2L1 AC007325.2 MORF4L1P7 APMAP
RP11-566K11.2 RP11-42L13.2 GPR137 TBPL2 METRN FAM27E3 TRDN SMARCD3 CXorf51B IPO13 ABCB8 MTND2P20 SSPOP CA15P1 BNIP3P32 TTC39CP1 MSC AKIRIN1P1 RORB RP11-570J4.2 DEPTOR MAGEA11 GRIFIN OR13E1P ARIH2P1
PCDHB14 RP11-262H14.5 RP11-536C10.13 AC007064.25 SPATC1 HSPB8 ANKRD20A8P FASTK MED15P7 THRA TMIE DDX39BP2 NKAIN1P1 SOX5P1 KLF2P4 RP11-64B16.2 AMPH ARHGEF5 AL354822.1 FOXD2 MAGEA10 SERPINB8P1 ANKK1 RNASEH1P2 GSR
SNX18P1Y FKBP4P6 NANOGP9 CHLSN OR4A5 SNX18P12 MKRN3 ABTB3 AGFG2 TPTE SNRPCP18 MYBPH TIPE3 SLC29A3 RNASE10 RP11-364B6.2 CARD18 MUC15 MAP2 RNF19BPX CTB-23I7.3 HPCAL1 CLCNKA NFIC WI2-1896O14.1
